Organism: Homo sapiens
Source: TransmiR v3, literature

Activated microRNAs (1):
- hsa-mir-29c: feedback loop; PMID 25612003

Repressed microRNAs (9):
- hsa-mir-134: HTR8/SVneo, ChIP; PMID 37769062
- hsa-mir-155: PMID 24675724
- hsa-mir-185: PMID 26747785
- hsa-mir-200b: PMID 24830600
- hsa-mir-29a: feedback loop; PMID 27196750
- hsa-mir-29b-1: feedback loop; PMID 27196750
- hsa-mir-34a: PMID 23658738
- hsa-mir-429: PMID 24830600
- hsa-mir-873: MDA-MB-231, ChIP; PMID 32711380

microRNAs reported both ways (1):
- hsa-mir-200a: PMID 21837748, 24830600

Transcription factor: HDAC4 (histone deacetylase 4)
